UBP1 (upstream binding protein 1)
Homo sapiens, ChEA3 tissue library, innate immunity

Content: genes co-expressed with the factor in samples of this tissue

Co-expressed genes (300):
TAB2, HIRA, BAZ2A, RP11-488L18.4, TAF5L, SMURF1, TRIP12, TASOR2, OTUD4, FUT4, ADAR, ZDHHC5, MTRR, MAML2, ICE1, BAZ1A, SRGAP2D, SRF, BRD2, ANKHD1-EIF4EBP3, PPP2R2A, INO80, ELF4, PATL1, PAK2,
ATXN1L, PRDM4, KDM2A, UBE3C, PRRC2A, CDC73, RPS6KA3, OAS3, UBAP2L, SMG7, TRAPPC10, TRIM14, PHF8, MED14, KHDRBS1, NOMO1, SAMD9, CARM1, SF3A1, MAML1, DOCK10, CNOT11, FOXJ3, TAP2, PABIR2,
ADAM17, PI4K2B, NOMO3, DHX15, SMARCD1, NFYA, SRGAP2, CDK12, EIF4G1, ATP2A2, OSBP, SCYL2, AMMECR1, NSUN2, MSN, UBE2Q1, KDM5C, SAMD9L, RIC1, CMTR1, ELMO2, OAS2, C6orf120, EIF2AK2, TMEM131,
SMAP2, SEC24A, C5orf22, AHCTF1, ASAP1, CNOT1, MYH9, MEIOB, AGPAT3, LYN, SPATA9, MED1, UBR4, WBP11, SASH1, NOP9, XPO6, JAK2, TRRAP, OGFRL1, CMPK2, SPRED2, SUZ12, STAT6, CERS6,
NUP153, CLK2, FAM91A3P, TLK2, SEC24D, MED13, CSTF3, ECPAS, ELF1, AFF1, PRP4K, ATXN7L3, N4BP1, GANAB, MED13L, CDV3, DDX21, EDEM1, ATP8B2, BLTP3A, IPO7, CDC42SE1, ZNFX1, MT-CO1, NCOA7,
TSPYL5, NEMP1, SHC1, ARHGEF2, BLZF1, ZMPSTE24, GTPBP1, RP11-438J1.1, LARP4B, ATXN7, RNF213, NBPF4, AMBRA1, SELENOI, ZC3H7A, IFIH1, USP18, NOL6, CAP1, DTX3L, PAPOLA, CCNYL1, TNKS2, VAV3, CRAMP1,
EPB41L2, PIWIL4, FBXO28, TAB3, PRPS1P2, ASXL2, PARP14, CPSF7, ZFP91, NBPF12, PABPC4, TOP1, PPP1R8, PCDHGA11, BRPF3, QRICH1, UBE2Z, TPM3, NIBAN1, ZBED4, RANBP9, KLF13, AMER1, SLC71A2, FAM91A1,
SH2B3, FBXL3, ADNP2, CTPS1, SQLE, TSLIG3A, STIMATE, GPBP1L1, XRN1, DUSP9, PPTC7, DNM1L, WAPL, PBX2, UPF1, WDR26, HEATR1, ZFP69B, TMTC1, DOCK8, HESX1, KDM4A, ARF3, TOR1B, SEC31A,
DUSP7, CCDC39, SEC16A, XAGE1B, JADE2, LIG4, PRR32, KHNYN, ISY1-RAB43, USP25, SLC39A14, HUWE1, IFIT1, RAD23B, BAG6, XAGE1A, RICTOR, PLAGL1, MX1, ATP10A, POM121, PTPRJ, MICB, PTGER4, RUNX1,
SP9, SEC23IP, PIP5K1A, GPATCH8, LHX2, RLF, AGT, GLS, RP11-550F7.1, PNPT1, CBL, IMPA1, USO1, CSPG4P13, PTPN12, ERMAP, PCNX3, RTL3, NOMO2, LRRC59, CYP19A1, TFEC, ACSL4, MYO1E, RP3-468K18.6,
IREB2, GABRR2, ABRAXAS2, PRKAA1, IFI16, ATP11B, TP53BP2, FYTTD1, TLDC2, ANKRD52, MASTL, DIAPH1, NUP160, YEATS2, RAVER1, SYNCRIP, TDRD7, SLC7A5, ZNF697, SLC25A30, ANO6, SFMBT2, RP3-342P20.2, ZFP69, ARHGAP31,
CLIC4, HYOU1, IFIT2, DYNLT5, DDX60L, CPEB2, CTA-253N17.1, PKD2, GEMIN5, GTPBP2, HERC6, ATR, TSTD2, WWC2, UBE2E1, SP1, RP11-1036E20.7, SYNJ1, HERC5, TDO2, SHOX2, RBM27, TSSK4, TWIST1, CD38
